Organism: Homo sapiens
Source: Harmonizome dataset HMDB Metabolites of Enzymes
Set type: metabolite
Association: protein-metabolite associations by manual literature curation
Measurement: association by literature curation

Genes (34):
- APOA1 (apolipoprotein A1)
- APOA4 (apolipoprotein A4)
- APOA5 (apolipoprotein A5)
- APOB (apolipoprotein B)
- APOC3 (apolipoprotein C3)
- APOE (apolipoprotein E)
- CD36 (CD36 molecule (CD36 blood group))
- CEL (carboxyl ester lipase)
- CES1 (carboxylesterase 1)
- CETP (cholesteryl ester transfer protein)
- CPT1A (carnitine palmitoyltransferase 1A)
- CPT1B (carnitine palmitoyltransferase 1B)
- CPT2 (carnitine palmitoyltransferase 2)
- DGAT1 (diacylglycerol O-acyltransferase 1)
- DGAT2 (diacylglycerol O-acyltransferase 2)
- LIPA (lipase A, lysosomal acid type)
- LIPC (lipase C, hepatic type)
- LIPE (lipase E, hormone sensitive type)
- LIPF (lipase F, gastric type)
- LIPG (lipase G, endothelial type)
- LPL (lipoprotein lipase)
- MGLL (monoglyceride lipase)
- MOGAT1 (monoacylglycerol O-acyltransferase 1)
- MOGAT2 (monoacylglycerol O-acyltransferase 2)
- MOGAT3 (monoacylglycerol O-acyltransferase 3)
- MTTP (microsomal triglyceride transfer protein)
- P4HB (prolyl 4-hydroxylase subunit beta)
- PLB1 (phospholipase B1)
- PNLIP (pancreatic lipase)
- PNLIPRP1 (pancreatic lipase related protein 1)
- PNLIPRP2 (pancreatic lipase related protein 2 (gene/pseudogene))
- PNPLA3 (patatin like domain 3, 1-acylglycerol-3-phosphate O-acyltransferase)
- PNPLA4 (patatin like domain 4, phospholipase and triacylglycerol lipase)
- SLC27A1 (solute carrier family 27 member 1)

Gene set: TG(16:0/20:5(5Z,8Z,11Z,14Z,17Z)/20:1(11Z))
Link: http://www.hmdb.ca/metabolites/HMDB44566
